ARV-771
Homo sapiens, Probes & Drugs

Targets (7):
- CASP7 (caspase 7): cellular pActivity 7.05
- BRD4 (bromodomain containing 4): inhibitor; biochemical pActivity 8.12; cellular pActivity 8.07
- BRD2 (bromodomain containing 2): inhibitor; biochemical pActivity 8.33; cellular pActivity 7.9
- FOLH1 (folate hydrolase 1): biochemical pActivity 8.05
- CASP3 (caspase 3): cellular pActivity 7.05
- BRD3 (bromodomain containing 3): inhibitor; biochemical pActivity 8.12; cellular pActivity 8.1
- VHL (von Hippel-Lindau tumor suppressor): biochemical pActivity 8.6
